Wnt protein (WNT)
Therapeutic Target Database, clinical trial target



Drugs by highest clinical status
Phase 1: Ipafricept (modulator)
Terminated: RN-1005 (modulator)
